Organism: Homo sapiens
Source: Harmonizome dataset Pathway Commons Protein-Protein Interactions
Set type: interacting protein
Association: protein-protein associations from low-throughput or high-throughput protein-protein interaction data
Measurement: association by data aggregation

Genes (875):
AAK1 AAMP ACACA ACADM ACAT1 ACOX1 ACTA2 ACTB ACTBL2 ACTN1 AGL AGO1 AGO2 AGO3 AHCY AHNAK AHSA1 AIFM1 ALB ALDH1B1 ALDH2 ALDH3A2 ALDH9A1 ALDOC ALYREF
AMBRA1 AMPD1 ANAPC1 ANK2 ANKFY1 ANXA1 ANXA2 ANXA4 ANXA7 AP2A1 APOBEC3B ARF1 ARG1 ARID1B ASPH ATG10 ATG12 ATG16L1 ATG2A ATG3 ATG4A ATG5 ATG7 ATP1A1 ATP1A2
ATP5F1A ATP5F1B ATP5F1C ATP5MG ATP5PO ATP6V1G2 AZGP1 BAG3 BAG4 BCAS2 BCKDHA BCL2L2-PABPN1 BEND5 BRIX1 BUB3 C18orf32 C1QBP C8orf33 CACYBP CAD CALM1 CALML5 CALR CALU CAMKK2
CANX CAPZB CARM1 CAT CBR3 CBS CCT2 CCT3 CCT4 CCT5 CCT6A CCT7 CCT8 CDC37 CDC5L CDK4 CDSN CFL1 CHD4 CHTOP CIRBP CIZ1 CKAP4 CKB CLIC1
CLINT1 CLTA CLTC CLTCL1 CNN3 COA6 COPB1 COPS7A CORO1C COXFA4 CPAP CPSF1 CPSF6 CRKL CSNK2A1 CSNK2A2 CSNK2B CSRP2 CSTA CSTB CTPS1 CTSA CTSD CUL1 CUL3
CUL9 CYP2C8 CYP4Z2P DAP3 DARS1 DAZAP1 DCD DDA1 DDB1 DDOST DDX1 DDX17 DDX20 DDX21 DDX24 DDX27 DDX3X DDX41 DDX5 DENND3 DGAT2L7P DHX15 DHX30 DHX36 DHX57
DHX8 DHX9 DKC1 DLAT DLD DLST DNAAF4 DNAJA1 DNAJA2 DNAJB1 DNAJC10 DNAJC7 DOCK1 DOCK7 DOK1 DOK7 DPF2 DSC2 DSG1 DSG4 DSP DUT DYNC1H1 DYNC1LI1 EBNA1BP2
ECH1 EEF1A1 EEF1A2 EEF1B2 EEF1D EEF1G EEF2 EFTUD2 EIF2AK2 EIF4A1 EIF5A EIF5A2 EIF6 ELAVL1 EME1 ENO1 ENO2 EPDR1 EPPK1 EPRS1 ERCC1 ERCC4 ERH ESYT2 EWSR1
EXOSC1 EXOSC10 EXOSC2 EXOSC3 EXOSC4 EXOSC9 EZR F7 F8 FAM91A1 FANCI FASN FAU FBL FBXW11 FBXW4 FKBP10 FKBP4 FLCN FLG FLG2 FLNA FLNB FLNC FNBP1
FNIP1 FOXK1 FOXK2 FTO FTSJ3 FUNDC1 FUS FYCO1 G3BP1 G3BP2 GABARAP GABARAPL1 GABARAPL2 GAPDH GAR1 GARS1 GART GCN1 GDI1 GEMIN4 GEMIN6 GFAP GGH GLA GLO1
GM2A GMDS GMPPA GMPS GNL3 GPC4 GPC6 GPI GRB2 GRSF1 GRWD1 GSN GSTP1 GTF2I GTF3C3 GTPBP4 GUCY2F GYG1 GYS1 GYS2 H1-0 H1-10 H1-2 H2AC4 H2AZ2
H2BC13 H2BC21 H4C6 HACD3 HADHA HADHB HAT1 HERC2 HLA-B HNRNPA0 HNRNPA1 HNRNPA2B1 HNRNPA3 HNRNPAB HNRNPC HNRNPCL1 HNRNPD HNRNPDL HNRNPF HNRNPH1 HNRNPH2 HNRNPH3 HNRNPK HNRNPL HNRNPM
HNRNPR HNRNPU HNRNPUL1 HNRNPUL2 HP1BP3 HPRT1 HSD17B10 HSD17B4 HSDL2 HSP90AA1 HSP90AA2P HSP90AB1 HSP90AB2P HSP90B1 HSPA1B HSPA1L HSPA4 HSPA4L HSPA5 HSPA6 HSPA7 HSPA8 HSPA9 HSPB1 HSPD1
HSPE1 HSPH1 HUWE1 HYOU1 IARS1 IGF2BP1 IGF2BP2 IGF2BP3 IGHG2 IGHM IGKV1-5 ILF2 ILF3 IMPDH2 IPO5 IQCB1 IQGAP2 IQSEC1 IRGQ IRS4 JUP KARS1 KBTBD6 KBTBD7 KCNH2
KEAP1 KHDRBS1 KHSRP KLHL12 KPNA2 KRT1 KRT10 KRT13 KRT14 KRT16 KRT17 KRT2 KRT24 KRT27 KRT3 KRT31 KRT33B KRT35 KRT4 KRT5 KRT6A KRT6B KRT6C KRT71 KRT75
KRT76 KRT77 KRT78 KRT80 KRT82 KRT84 KRT85 KRT9 KYAT3 LANCL1 LARP1 LDHA LETM2 LGALS3BP LGALS7B LGMN LIN7A LLGL1 LMNA LRRC15 LRRC47 LSM2 LTV1 LUC7L2 LYAR
MAP1A MAP1B MAP1LC3A MAP1LC3B MAP1LC3B2 MAP1LC3C MAP1S MAP4 MAP7D1 MAPK14 MARS1 MAT2A MATR3 MCCC2 MCM3 MCM5 MDH2 MIF MMP2 MOV10 MPP2 MRPS11 MRPS14 MRPS22 MSH6
MTAP MTDH MTHFD1 MTHFD1L MTPN MTREX MUS81 MYBBP1A MYCBP2 MYH11 MYH9 MYL6 MYO1B NACA NAP1L1 NAP1L4 NBR1 NCBP1 NCOA5 NCOA7 NEDD4 NEK1 NEK9 NFKB1 NIF3L1
NIP7 NIPSNAP1 NIPSNAP2 NKRF NME1 NOC3L NOM1 NONO NOP2 NPM1 NSMAF NUCLEOLIN NUDT1 NUDT16L1 NUDT21 NUP210 NUP214 NUP42 NUP88 NXF1 OAT OBSL1 P3H1 P4HB PABPC1
PABPC4 PABPN1 PACS1 PAGR1 PAICS PAIP2 PCBD1 PCBP1 PCBP2 PCMT1 PCNA PDCD6 PDCD6IP PDHB PDIA3 PDIA6 PDXK PEBP1 PEF1 PFN1 PFN2 PGAM2 PGK1 PHB1 PHB2
PHGDH PI4K2A PIK3CG PIP PKM PKP1 PLEC PLK1 PLOD1 PLOD3 PLRG1 PLS3 POF1B POFUT2 POLR1A POLR2A POLR2E PPA1 PPIA PPP1CC PPP2CA PPP2R1A PPP2R2B PPP3CB PRDX1
PRDX2 PRDX3 PRDX4 PRDX6 PRH2 PRKAA1 PRKAA2 PRKAG1 PRKAR1A PRKAR2A PRKCI PRKCZ PRKDC PRMT1 PRMT5 PRPF19 PRPF38B PRPF39 PRPF6 PRPF8 PRPH PRRC2C PSMA1 PSMA2 PSMA3
PSMA4 PSMA5 PSMA6 PSMA7 PSMB1 PSMB2 PSMB3 PSMB5 PSMC3 PSMC4 PSMD11 PSMD6 PSME3 PSPC1 PTBP1 PUF60 PURA PWP1 PYGL QPCT RAB11FIP5 RAB15 RAB1A RAB33B RAB39A
RAB3GAP1 RAB3GAP2 RAB7A RABGAP1 RAE1 RAN RANBP2 RANBP6 RASSF1 RASSF5 RB1CC1 RBBP4 RBBP6 RBBP7 RBM12B RBM14 RBM15 RBM15B RBM22 RBM28 RBM3 RBM34 RBM39 RBM4B RBMX
RBMXL2 RCBTB1 RCC2 RCN2 RDX RFC1 RFC2 RFC4 RFC5 RNASEH1 RNF20 RNMT RNPS1 RO60 RPF2 RPL10 RPL10A RPL10L RPL11 RPL12 RPL13 RPL13A RPL14 RPL15 RPL18
RPL18A RPL19 RPL21 RPL22 RPL23 RPL23A RPL24 RPL26L1 RPL27 RPL28 RPL3 RPL30 RPL31 RPL34 RPL35A RPL36 RPL37A RPL38 RPL4 RPL5 RPL6 RPL7 RPL7A RPL7L1 RPL8
RPLP0 RPLP1 RPLP2 RPN1 RPS10 RPS11 RPS13 RPS14 RPS15A RPS16 RPS17 RPS18 RPS19 RPS2 RPS20 RPS23 RPS24 RPS25 RPS3 RPS4X RPS5 RPS6 RPS7 RPS8 RPS9
RPTN RRP1 RRS1 RSL1D1 RTCB RTRAF RUVBL1 RUVBL2 S100A11 S100A16 S100A8 S100A9 SAFB SAFB2 SAMHD1 SAP18 SAV1 SDHA SDHB SEC23A SEC23B SEC24A SEC24B SEC24C SEC61A1
SERBP1 SERPINB13 SERPINB2 SERPINB3 SERPINB4 SERPINH1 SET SF3A1 SF3B1 SF3B3 SF3B4 SFN SFPQ SHMT1 SLC16A1 SLC25A13 SLC25A3 SLC25A5 SLC25A6 SLIRP SLK SLX1B SLX4 SLX4IP SMARCA4
SMARCB1 SMARCC1 SMARCC2 SMC1A SMC3 SMN2 SNRNP200 SNRNP27 SNRNP70 SNRPA SNRPB SNRPC SNRPD1 SNRPD2 SNRPD3 SNRPE SNRPF SNRPG SPTAN1 SPTBN1 SQSTM1 SRP14 SRP9 SRPX SRRM2
SRRT SRSF1 SRSF10 SRSF11 SRSF2 SRSF3 SRSF4 SRSF5 SRSF7 SRSF9 SSB SSBP1 SSR4 STBD1 STIP1 STK3 STK4 STRAP STRBP SUMO2 SUPT16H SYNCRIP SYNE2 SYNE3 TAF15
TAGLN2 TARDBP TBC1D15 TBC1D2B TCP1 TECPR1 TECPR2 TECR TEFM TENM3 TEX10 TF TFG TGM1 TGM3 THOC6 TIA1 TIAL1 TIMM17B TIMM50 TMC1 TMED10 TMEM160 TNRC6B TOE1
TOP1 TPI1 TPR TRA2A TRAP1 TRIM21 TRIM28 TRIM41 TRIM45 TSLIG3A TSR1 TSR2 TTBK2 TTN TUBA1C TUBA3C TUBA4A TUBB TUBB1 TUBB2A TUBB4B TUFM TUT4 TXN U2AF1
U2AF2 U2SURP UBA5 UBA52 UBC UBE2L3 UBE2R2 ULK1 UNC80 UQCRC2 USP10 USP11 USP7 VARS1 VDAC2 VIM VSIG8 VTN WBP2 WDFY3 WDR11 WDR45B WDR48 WDR5 WDR62
WDR77 WDR82 XPNPEP3 XPOT XRCC5 XRCC6 XRN2 YAE1 YBX1 YBX3 YLPM1 YTHDC2 YTHDF2 YWHAB YWHAE YWHAQ YWHAZ ZC3H4 ZC3HAV1L ZCCHC8 ZNF207 ZNF326 ZNF510 ZNF638 ZNF768

Gene list: ATG4B
autophagy related 4B, cysteine peptidase. Autophagy is the process by which endogenous proteins and damaged organelles are destroyed intracellularly. Autophagy is postulated to be essential for cell homeostasis and cell remodeling during differentiation, metamorphosis, non-apoptotic cell death, and aging. Reduced levels of autophagy have been described in some malignant tumors, and a role for autophagy in controlling the unregulated cell growth linked to cancer has been proposed. This gene encodes a member of the autophagin protein family. The encoded protein is also designated as a member of the C-54 family of cysteine proteases. Alternate transcriptional splice variants, encoding different isoforms, have been characterized. [provided by RefSeq, Jul 2008] (NCBI Entrez Gene Database, 23192)
Link: http://www.ncbi.nlm.nih.gov/gene/23192
